ribonucleoprotein complex binding
Escherichia coli K-12, Gene Ontology annotations

Binding to a complex of RNA and protein.

Identifier: GO:0043021
Synonyms: protein-RNA complex binding; ribonucleoprotein binding; RNP binding
Parent terms: is a protein-containing complex binding
Child terms with annotated genes: signal recognition particle binding (1); ribosome binding (46); preribosome binding (1)
Aspect: molecular function
Evidence codes: IDA direct assay

Genes annotated directly (1):
- secA (protein translocation ATPase): enables, IDA PMID:28928132

Further genes annotated to more specific terms (47):
arfA, arfB, bipA, def, der, EF-P, elaB, era, ettA, frr, ftsY, hflX, hpf, hslR, IF-2, infA, infC, lepA, obgE, prfA, raiA, ratA, rbbA, rbfA, relE,
rimM, rlmH, rluD, rmf, rplJ, rplL, rpmA, rsfS, rsmA, sra, tig, uup, yafO, yafQ, ychF, yciH, ygaM, yhaV, yhbY, yjgA, yoeB, yqjD
